Organism: Gallus gallus
Source: Gene Ontology annotations
Aspect: biological process
Evidence codes: IEA electronic annotation

Genes annotated directly: involved in, IEA (4):
GNL3, CUL3, LIF, WWTR1

Further genes annotated to more specific terms (3):
ZFP36L2, TGFB2, STRA8

GO term: stem cell division
The self-renewing division of a stem cell. A stem cell is an undifferentiated cell, in the embryo or adult, that can undergo unlimited division and give rise to one or several different cell types.
Identifier: GO:0017145
Synonyms: stem cell renewal
Parent terms: is a cell division
Child terms with annotated genes: germ-line stem cell division (1); somatic stem cell division (2); asymmetric stem cell division (1)
